Organism: Homo sapiens
Source: Harmonizome dataset GeneRIF Biological Term Annotations
Set type: biological term
Association: gene-biological term associations from literature-supported statements describing functions of genes
Measurement: association by literature curation

Genes (114):
ABCC11 ACE ADIPOQ AFP AGER AGT AGTR1 AHR AHSG AKR1B1 ALB ALPL ANGPT2 AOC3 APOE APOL1 B2M BAX BCL2 CALCA CCN2 CCR5 CHI3L1 CNDP1 CRP
CST3 EPO EPOR F3 F5 FASLG FCN2 FGF2 FGF23 GHRL GSTM1 GUCA2B HAMP HBA1 HFE HJV HLA-A HLA-B HLA-DRB1 HMGB1 HPSE HSPA1A ICAM1 IFNG IGF1
IL10 IL17A IL21 IL6 ITGA4 ITGA6 ITGB1 JAK3 LCN2 LEP LGALS1 MGP MIR21 MIR210 MMP7 MMP9 MTHFR MUC16 NOS3 NPPA NPPB NPY NRF1 PCSK9 PKD1
PKD2 PLA2G7 PLAT PLAU PLAUR PON1 PPARGC1A PTH RBP4 RETN RNLS RUNX2 S100A1 S100A12 S100A9 SMAD7 STAT3 STAT4 STAT6 STIM2 TFE3 TFPI TGFB1 TIMP1 TLR2
TLR4 TNF TNFRSF11B TNFRSF8 TNFSF10 TNFSF11 TNFSF12 TNFSF14 TNNI3 TNNT2 VCAM1 VDR VEGFA VHL

Gene list: dialysis
